GO term: phosphatidylcholine metabolic process
Species: Xenopus tropicalis
Database: Gene Ontology annotations
Description: The chemical reactions and pathways involving phosphatidylcholines, any of a class of glycerophospholipids in which the phosphatidyl group is esterified to the hydroxyl group of choline. They are important constituents of cell membranes.
Identifier: GO:0046470
Synonyms: phosphatidylcholine metabolism
Parent terms: is a glycerophospholipid metabolic process
Child terms with annotated genes: phosphatidylcholine biosynthetic process (9); phosphatidylcholine catabolic process (1); phosphatidylcholine acyl-chain remodeling (2); phosphatidylethanolamine acyl-chain remodeling (3)
Aspect: biological process
Evidence codes: IBA biological aspect of ancestor; IEA electronic annotation

Genes annotated directly (2):
- abhd3 (abhydrolase domain containing 3): acts upstream of or within, IEA | involved in, IBA
- pnpla7 (patatin-like phospholipase domain containing 7): acts upstream of or within, IEA

Genes annotated directly: involved in, IBA (9):
pla2g10, oc90, pla2g1b, pla2g2e, LOC116407702, pla2g2d, pla2g15, cetp, pla2g1bl

Further genes annotated to more specific terms (12):
pemt, enpp2, mboat2, cept1, pcyt1b, chka, lpcat3, chpt1, pmt, pcyt1a, chkb, LOC101732347
